# FOXC2 (forkhead box C2)

Organism: Homo sapiens
Source: ChEA3 tissue library, pancreas
Content: genes co-expressed with the factor in samples of this tissue

Co-expressed genes (300):
TBX18, IL31RA, FHL2, TMEM156, OOEP, UBASH3B, SMAD3, TRPV2, NETO2, FOXD1, WWTR1, ARSJ, TSPAN5, STAC, HOXC13, GLIS1, PLAU, C11orf68, INHBB, CARD18, DRAP1, FBL, DPY19L1, HPCAL1, RUMY2,
DNMBP, RPS16, PRKCA, PSMC4, BARX1, TRIM6, RP11-501C14.7, MT1L, FZD9, PHLDA2, FAM43A, ARHGAP11A, RP11-125H8.1, HHIPL2, HTR7, HAUS6P3, ADAMTS3, SQOR, RUMY1, DLL3, DEPDC1B, PRC1, PAF1, AKT2, CCDC85B,
AXL, TSPAN15, DDX43, FBXO27, HTR1B, GAS2L3, HMX2, RP11-146E13.5, CEP55, OTUB2, INPP5A, MED29, HMX3, ERLIN1, ITPRIP, RUMY4, RRM2, ZNHIT6, TIMM50, PPP1R14A, TMEM278, HOXC10, EID2, CCN1, CYB5R2,
MAP3K10, PXN, KIF23, PAX9, NRIP3, ATP8B3, CEND1, ITGB5, UBE2S, FLVCR2, AFAP1L2, EPDR1, MICB, KIF11, PRR11, GALNT2, ACP7, CGAS, SLC35F2, MYBL1, BUB1B, ZNF804A, MRGBP, ELOVL2, ACOT12,
RACGAP1, RPL7P43, SEMA4B, DEPDC1, FOXL1, CIMAP1D, CD109, PTPN14, SNX18P7, EIF3K, HOXB7, BTG4, TBX1, NFKBIB, GDF5, CCNP, RGS20, TRERF1, STIL, RAP2CP1, ACTN4, KIF4A, DDIAS, DRC10, SLC67A1-AS,
RP11-71B7.1, DNASE1L1, HOXC12, CENPH, SMIM10, KCNQ5, TACC3, SEC14L1, PRAME, CDCA5, HOXC11, NXN, ZNF702P, KNL1, CTB-14A14.2, SLC16A3, G6PD, ASPH, ADRA1B, TBC1D3, IL18, SNX18P23, PCNPP3, NF2, ADORA2B,
FOXO1B, CRIP1, KIF2C, WBP1L, FANCI, BLID, PLAAT4, MID1, STEAP1B, LTBP2, TOX2, HJURP, ANKRD63, SUPT5H, ARHGAP19, SAMD4B, PITX3, NCAPD3, ABCC1, CYP1B1, NCAPG2, P3H2, AQP5, CDK1, FHOD3,
MFGE8, BUB3, KLHL5, CDCA8, B4GALT4, ZWINT, RP11-356M20.1, WNT7B, RP11-561N12.6, TPX2, RPS6P8, MELK, ZBTB45P1, S100A6, ITPRIPL1, GSDMC, ZNF878, RTKN2, RP11-126O22.1, ECH1, FIGNL1, ANLN, AKAP12, RP11-564D11.3, ADAM20P3,
CNTNAP3, ARSI, ZNF780B, BUB1, SPMAP2, GALNT7, NGEF, CBX3, PTCHD3, GNA12, EIF4A1P12, ACSL5, E2F7, CH17-8C20.4, RP11-126O22.9, NOC2L, C1QTNF12, CIP2A, UBE2M, CH17-431G21.1, KIFC1, TEX14BP, NAGS, CEP20, ARL4C,
DPY19L2P1, WDR76, AC114776.1, CDKN2C, CCBE1, GINS1, NTSR1, TP53TG3B, RXFP4, MUS81, SEPTIN9, SATB2, SGO2, ATG16L1, RHPN2, MREG, UBL4A, ESX1, AC008427.2, TPSP2, MESP2, RP11-126O22.6, CRYBG1, CENPVL1, RP11-141O19.1,
LA16C-60H5.7, UCN, PEAR1, RPL39P36, LMNA, NEK6, SSX4, SSX4B, SLFN13, PFKP, FBXO17, POLR1E, HAS3, CYP27B1, PAX2, CHEK1, RER1, RP11-126O22.5, PEX10, FADD, FHL3, PRIM2, TMPO, ZBTB45P2, CCDC137,
DYRK1B, CTPS1, FOSL1, RP11-126O22.2, TOP2A, RNF17, RP11-496I2.5, EMD, PLK4, RP11-561N12.5, TGFB2, FUNDC2P4, SKI, RP11-250H24.2, CENPVL3, PYCR1, CITED4, RP11-132M7.2, LRP8, QTGAL, CYFIP1, STEAP3, SDR42E1P4, RAB34, TRIM59
